# nucleolus organizer region

Organism: Mus musculus
Source: Gene Ontology annotations
Aspect: cellular component
Evidence codes: IEA electronic annotation; ISO sequence orthology; ISS sequence or structural similarity

A region of a chromosome where nucleoli form during interphase, and where genes encoding the largest rRNA precursor transcript are tandemly arrayed.

Genes annotated directly (1):
- Sirt7 (sirtuin 7): located in, ISS; IEA; ISO

Identifier: GO:0005731
Synonyms: NOR; nucleolus organiser region
Parent terms: is a nucleolar chromatin
